microRNA set: Eya1
Species: Mus musculus
Database: miEAA, miRTarBase mature

microRNAs (4):
mmu-miR-329-3p mmu-miR-362-3p mmu-miR-466f-3p mmu-miR-466i-3p
